Organism: Homo sapiens
Source: ChEA3 tissue library, skin
Content: genes co-expressed with the factor in samples of this tissue

Co-expressed genes (300):
ATP13A1, PPP1R16A, INO80E, RHOT2, EML3, ZFTRAF1, ANAPC2, MZF1, SMG5, INTS1, ARFGAP1, MIB2, AKT1S1, TMEM259, STARD3, TEPSIN, NUDT8, MAN2C1, FASTK, USP20, PLXNB3, MAPK8IP3, NDOR1, HGS, LZTS2,
USP19, SIN3B, SYMPK, HSF1, HDAC10, GGT7, FBXL6, EPN1, TNPO2, TMEM129, NPEPL1, WASH2P, PHB2, LENG8, PKD1P6, GNB2, NUTM2A, CDC37, ZNF865, RP11-262H14.5, FAAP100, KAT2A, CIC, MGAT4B, FAM229A,
FBF1, LIME1, RTEL1-TNFRSF6B, SH2B1, CCNL2, PPP1R12C, AKT2, ZNF653, ZC3H3, REXO1, ADAT3, TAF6L, HM13, FKBP8, TP53I13, SNAPC4, SLC35H1, CORO1B, ZNF512B, ABHD17A, ZNF316, NSMF, TYK2, PCNX3, CLASRP,
RHPN1, ZBTB45, NISCH, TRMT2A, CRTC2, TELO2, TBC1D9B, ZNF692, TRMT1, ENGASE, USF2, NEURL4, TAF1C, TAOK2, LTBP3, KLHL17, ZNF205, WIZ, COPE, WASH7P, ATAD3B, SPATA25, SLC26A1, DNM2, GPAA1,
SNRNP70, PRKCSH, GPR137, DGKZ, OGFR, AC073091.2, STUB1, DUS3L, USP21, XAB2, NPHP4, SH3GLB2, TRABD, TRAF7, TRAPPC14, ABTB1, ZNF324, ABHD8, NSUN5P1, ABCB8, PNPLA2, SCRIB, STK11, ZFP41, BTBD2,
ACADVL, HMGXB3, SRSF1P1, FZR1, VPS4A, MYH4, ASCL5, CAPN15, PES1P1, ARHGDIA, TSC22D4, ACIN1, SGSM2, OGFOD2, STRN4, DCAF15, TSSK6, RP11-601H16.1, MELTF, HSD17B1P1, PLXNB2, SCAF1, UBE2J2, DUS1L, MIGA2,
RALY, ZNF598, SLC34A3, HAGHL, OR51I1, IRF2BP1, TLE5, MTA1, LMF2, NBPF5P, DBNL, INTS11, RP11-335E8.1, LRFN4, MYH13, CHPF2, MRM1, MAPRE3, SLC2A4RG, DCAF8, KMT2B, OR51B2, RP11-467M13.3, SCAND1, OR51B3P,
CSNK1G2, TMUB1, DNM1, PFKL, NPDC1, CCAR2, GS1-600G8.4, SUCLA2P2, MAP2K2, ATXN3L, PRR22, RP11-299H22.3, GRK6, TMPRSS5, FBRS, MUS81, RXRB, PPDPF, PMPCAP1, FAM186B, CUEDC1, GALNT2, PPP6R1, WASH3P, MAN1B1,
PCDHA3, MICALL2, PCDHA7, INF2, INPPL1, CIZ1, UPF1, AP5Z1, PCDHA8, SF3A2, OR51B8P, RP11-42L13.3, SKIC2, E4F1, CTD-2269E23.3, GAK, LEMD2, TNK2, ATXN7L3, TPRN, ALK, AJM1, AP2A1, ZNF646, STK11IP,
PPP6R2, OR52D1, UBALD1, PITPNM2, MAF1, PIGG, WASH6P, DOHH, OR10D3, MOGS, ARHGEF1, CCDC106, PCBP4, RFNG, TBKBP1, ERF, SLC75A1, SBF1, CRTC1, E2F4, ARMC5, ADCY6, FBXW5, ZDHHC1, CEP170B,
RP11-697E23.1, MAU2, OR51M1, GPR153, NUCB1, SYVN1, U2AF2, SLC4A2, PHC2, GLTPD2, NELFB, PPP1R9B, MED24, EIF3FP1, CAMTA2, ABHD16B, GIT1, OR8D1, MBD3, PAQR6, RAB1B, MYH1, SHARPIN, CARS2, RP11-419C19.3,
MED15P1, PIDD1, RAB5C, SDF4, NAXD, PTPA, APH1A, ZNF783, ARRDC1, GNL1, AGAP3, RNF126, PYGO2, HOXB6, OR6L2P, NTN3, EVI5L, SORBS3, UBXN6, KLC2, RHBDF1, OR8G2P, DHX34, AKAP8P1, RABL6

Transcription factor: GLI4 (GLI family zinc finger 4)
